Organism: Homo sapiens
Source: Harmonizome dataset Reactome Pathways 2024
Set type: pathway
Association: protein-pathway associations from curated pathways
Measurement: association by literature curation

Genes (15):
AMER1 APC AXIN1 CSNK1A1 CTNNB1 GSK3B PPP2CA PPP2CB PPP2R1A PPP2R1B PPP2R5A PPP2R5B PPP2R5C PPP2R5D PPP2R5E

Set: CTNNB1 S37 mutants aren't phosphorylated
Link: https://reactome.org/PathwayBrowser/#/R-HSA-5358749
